Organism: Mus musculus (genes given as human orthologs)
Source: Harmonizome dataset MPO Gene-Phenotype Associations
Set type: phenotype
Association: gene-phenotype associations from phenotyping studies of knockout mice
Measurement: association by various assays depending on phenotype

Genes (302):
ABCA4, ACER1, ACTN4, ADRB2, AGTPBP1, AHI1, AHR, AIFM1, AIPL1, ALCAM, ALDH16A1, ALKBH1, ALMS1, AP3D1, APAF1, APOE, ARHGAP25, ARHGAP35, ARL3, ARL6, ASIC3, ASNS, ASPA, ATOH7, ATP1B2,
ATP8A1, ATP8A2, ATXN7, B4GALNT3, BARHL2, BBS1, BBS12, BBS2, BBS4, BCAR3, BCL2, BEST1, BHLHE22, BLOC1S4, BLOC1S5, BMP4, BMP7, BMPR1B, BSN, C1QTNF5, CABP4, CACNA1F, CACNA2D4, CASP3, CCDC66,
CCL13, CCND1, CCR2, CDKN1B, CDKN2A, CEP290, CFAP36, CFH, CHM, CLCN2, CLCN3, CLCN7, CLN3, CLN8, CNGA3, CNGB1, CNGB3, COL2A1, COL4A1, CP, CPAP, CRB1, CRB2, CROCC, CRX,
CSNK2A1, CTNS, CTSD, CX3CR1, DAB1, DCC, DNAJC5, DSCAM, DSCAML1, DTNBP1, E2F1, EFEMP1, EGFLAM, ELOVL4, EPAS1, ERC2, ERCC8, FAM151B, FASLG, FAT1, FAT3, FBXO7, FGF10, FKRP, FOS,
FOXF2, FOXG1, FOXN4, FSCN2, FST, GAS1, GDF11, GJA10, GJD2, GNAT1, GNAT2, GNB3, GNGT1, GNPAT, GNPTAB, GPHN, GPR143, GRK1, GSK3A, GUCA1A, GUCY1A1, GUCY2D, HES1, HPS3, HPS4,
HR, HS2ST1, HS6ST1, IL6, INS, IRX6, ITGA6, KDM4D, KITLG, KXD1, L1CAM, LAMA1, LAMB2, LARGE1, LCA5, LDLR, LGR4, LHFPL2, LMO7, LPCAT1, LRAT, LRP5, LYST, MAB21L1, MAB21L2,
MAN2B1, MAP1B, MAP3K1, MCOLN1, MCPH1, MED1, MERTK, MFRP, MFSD8, MITF, MPP4, MRPL10, MSX2, MT-ND6, MYO7A, NAGLU, NDP, NECTIN1, NECTIN3, NEUROD1, NGFR, NPHP1, NPHP4, NR2E1, NR2E3,
NRL, NTRK2, NTRK3, NXNL1, NXNL2, OAT, OPA1, OPA3, OPN1SW, OPN4, OTX2, PANK2, PANX1, PAX2, PAX6, PDCD1, PDE6A, PDE6B, PDE6C, PDE6G, PDGFB, PDGFC, PDGFRB, PEDS1, PEX1,
PFDN5, PHACTR4, PIAS2, PKNOX1, PLXNA2, PLXNA4, PMEL, POMGNT1, POU4F2, PPT1, PRIMPOL, PROM1, PRPF3, PRPF31, PRPF8, PRPH2, PRSS56, PTF1A, PTPN13, PTPRF, PXDN, RAB23, RBP1, RBP3, RD3,
RDH12, RDH13, RELN, RETREG3, RHO, RLBP1, ROM1, RORB, RP1, RP1L1, RPE65, RPGR, RPGRIP1, RPL24, RRAS2, RS1, RTBDN, RUNDC1, SAG, SAXO6, SCRIB, SDHC, SECISBP2, SEMA4A, SEMA6A,
SERPINC1, SERPINF1, SETD4, SETMAR, SIRT1, SIX6, SLC1A1, SLC1A3, SLC24A5, SLC30A8, SLC35F6, SLC4A7, SLC6A6, SLC9A8, SMOC1, SOD1, SOD2, SORT1, SOX2, SPARC, STRA6, SV2B, TBC1D32, TCF4, TCF7L1,
TENM2, TFAP2A, TGFB2, THRB, TIMP3, TLR4, TP53BP2, TRAPPC6A, TRIM2, TSFM, TSPAN12, TTC8, TTPA, TUB, TULP1, TYR, UCHL3, UNC119, USH2A, VAX2, VLDLR, VPS33A, VSX2, WHRN, XXYLT1,
YDJC, ZNF106

Gene set: abnormal retinal layer morphology
any structural anomaly of any of the layers that make up the retina (Mammalian Phenotype Ontology, MP_0003727)
Link: http://www.informatics.jax.org/searches/Phat.cgi?id=MP:0003727
